Organism: Homo sapiens
Source: miEAA, NPInter precursor

microRNAs (4):
hsa-mir-206 hsa-mir-32 hsa-mir-411 hsa-mir-6838

microRNA set: NONHSAG031602
